# sphingolipid metabolic pathway

Organism: Rattus norvegicus
Source: Rat Genome Database Pathway Ontology annotations
Evidence codes: IEA electronic annotation; ISO sequence orthology

Those metabolic reactions involved in the synthesis, utilization and/or degradation of sphingolipids - important components of animal and plant membranes. They contain a long chain amino alcohol and a ceramide core. Ceramides are also the precursors of glycolipids, also referred to as glycosphingolipids, which have attached sugar(s).

Genes annotated directly (1):
- Gal3st1 (galactose-3-O-sulfotransferase 1): ISO from SMPDB

Genes annotated directly: IEA from KEGG (18):
- Acer2 (alkaline ceramidase 2)
- Asah1 (N-acylsphingosine amidohydrolase 1)
- Asah2 (N-acylsphingosine amidohydrolase 2)
- Degs1 (delta(4)-desaturase, sphingolipid 1)
- Degs1l2 (delta(4)-desaturase, sphingolipid 1 like 2)
- Neu1 (neuraminidase 1)
- Neu2 (neuraminidase 2)
- Neu4 (neuraminidase 4)
- Plpp2 (phospholipid phosphatase 2)
- Plpp3 (phospholipid phosphatase 3)
- Sgms2 (sphingomyelin synthase 2)
- Sgpp1 (sphingosine-1-phosphate phosphatase 1)
- Smpd1 (sphingomyelin phosphodiesterase 1)
- Smpd2 (sphingomyelin phosphodiesterase 2)
- Smpd3 (sphingomyelin phosphodiesterase 3)
- Smpd4 (sphingomyelin phosphodiesterase 4)
- Sphk1 (sphingosine kinase 1)
- Sptlc3 (serine palmitoyltransferase, long chain base subunit 3)

Genes annotated directly: IEA from KEGG; ISO from SMPDB (22):
- Acer1 (alkaline ceramidase 1)
- Acer3 (alkaline ceramidase 3)
- Arsa (arylsulfatase A)
- B4galt6 (beta-1,4-galactosyltransferase 6)
- Cerk (ceramide kinase)
- Degs2 (delta(4)-desaturase, sphingolipid 2)
- Enpp7 (ectonucleotide pyrophosphatase/phosphodiesterase 7)
- Galc (galactosylceramidase)
- Gba1 (glucosylceramidase beta 1)
- Gla (galactosidase, alpha)
- Glb1 (galactosidase, beta 1)
- Kdsr (3-ketodihydrosphingosine reductase)
- Neu3 (neuraminidase 3)
- Plpp1 (phospholipid phosphatase 1)
- Sgms1 (sphingomyelin synthase 1)
- Sgpl1 (sphingosine-1-phosphate lyase 1)
- Sgpp2 (sphingosine-1-phosphate phosphatase 2)
- Sphk2 (sphingosine kinase 2)
- Sptlc1 (serine palmitoyltransferase, long chain base subunit 1)
- Sptlc2 (serine palmitoyltransferase, long chain base subunit 2)
- Ugcg (UDP-glucose ceramide glucosyltransferase)
- Ugt8 (UDP glycosyltransferase 8)

Further genes annotated to more specific terms (42):
- A4galt (alpha 1,4-galactosyltransferase)
- Abo (ABO, alpha 1-3-N-acetylgalactosaminyltransferase and alpha 1-3-galactosyltransferase)
- Abo2 (histo-blood group ABO system transferase 2)
- B3galnt1 (beta-1,3-N-acetylgalactosaminyltransferase 1 (globoside blood group))
- B3galt1 (Beta-1,3-galactosyltransferase 1)
- B3galt2 (Beta-1,3-galactosyltransferase 2)
- B3galt4 (Beta-1,3-galactosyltransferase 4)
- B3galt5 (Beta-1,3-galactosyltransferase 5)
- B3gnt2 (UDP-GlcNAc:betaGal beta-1,3-N-acetylglucosaminyltransferase 2)
- B3gnt3 (UDP-GlcNAc:betaGal beta-1,3-N-acetylglucosaminyltransferase 3)
- B3gnt4 (UDP-GlcNAc:betaGal beta-1,3-N-acetylglucosaminyltransferase 4)
- B3gnt5 (UDP-GlcNAc:betaGal beta-1,3-N-acetylglucosaminyltransferase 5)
- B4galnt1 (beta-1,4-N-acetyl-galactosaminyl transferase 1)
- B4galt1 (beta-1,4-galactosyltransferase 1)
- B4galt2 (beta-1,4-galactosyltransferase 2)
- B4galt3 (beta-1,4-galactosyltransferase 3)
- B4galt4 (beta-1,4-galactosyltransferase 4)
- B4gat1 (beta-1,4-glucuronyltransferase 1)
- Fut1 (fucosyltransferase 1)
- Fut2 (fucosyltransferase 2)
- Fut4 (fucosyltransferase 4)
- Fut7 (fucosyltransferase 7)
- Fut9 (fucosyltransferase 9)
- Gcnt2 (glucosaminyl (N-acetyl) transferase 2)
- Ggta1 (glycoprotein alpha-galactosyltransferase 1)
- Hexa (hexosaminidase subunit alpha)
- Hexb (hexosaminidase subunit beta)
- Naga (alpha-N-acetylgalactosaminidase)
- Sec1 (secretory blood group 1)
- Slc33a1 (solute carrier family 33 member 1)
- St3gal1 (ST3 beta-galactoside alpha-2,3-sialyltransferase 1)
- St3gal2 (ST3 beta-galactoside alpha-2,3-sialyltransferase 2)
- St3gal3 (ST3 beta-galactoside alpha-2,3-sialyltransferase 3)
- St3gal4 (ST3 beta-galactoside alpha-2,3-sialyltransferase 4)
- St3gal5 (ST3 beta-galactoside alpha-2,3-sialyltransferase 5)
- St3gal6 (ST3 beta-galactoside alpha-2,3-sialyltransferase 6)
- St6galnac3 (ST6 N-acetylgalactosaminide alpha-2,6-sialyltransferase 3)
- St6galnac4 (ST6 N-acetylgalactosaminide alpha-2,6-sialyltransferase 4)
- St6galnac5 (ST6 N-acetylgalactosaminide alpha-2,6-sialyltransferase 5)
- St6galnac6 (ST6 N-acetylgalactosaminide alpha-2,6-sialyltransferase 6)
- St8sia1 (ST8 alpha-N-acetyl-neuraminide alpha-2,8-sialyltransferase 1)
- St8sia5 (ST8 alpha-N-acetyl-neuraminide alpha-2,8-sialyltransferase 5)

Identifier: PW:0000197
Parent terms: is a lipid metabolic pathway
Child terms with annotated genes: glycosphingolipid metabolic pathway (44)
